abnormal myoblast migration
Mus musculus, Mouse Genome Informatics, Mammalian Phenotype annotations of single-gene genotypes

any anomaly in the orderly movement of a myoblast from one site to another during development; a myoblast is a mononucleate cell type that, by fusion with other myoblasts, gives rise to the myotubes that eventually develop into striated muscle fibers

Identifier: MP:0030945
Synonyms: abnormal myoblast cell migration
Parent terms: is a abnormal muscle precursor cell migration

Genes whose perturbation gives this phenotype (3):
- Il6 (interleukin 6): Il6<tm1Kopf>/Il6<tm1Kopf> PMID:18177723
- Met (met proto-oncogene, receptor tyrosine kinase): Met<tm1Kln>/Met<tm1Kln> PMID:11430831; Met<tm2Kln>/Met<tm2Kln> PMID:11430831
- Tmem182 (transmembrane protein 182): Tmem182<em1Cya>/Tmem182<em1Cya> PMID:34427057
